prostate carcinoma
Caenorhabditis elegans, Alliance of Genome Resources disease annotations

A prostate cancer that has material basis in abnormally proliferating cells derives from epithelial cells.

Identifier: DOID:10286
Synonyms: carcinoma of prostate
Parent terms: is a prostate cancer; is a carcinoma
Child terms with annotated genes: castration-resistant prostate carcinoma (10); prostate adenocarcinoma (27); prostate carcinoma in situ (55)
Evidence codes: IEA electronic annotation

Associated genes (40):
- akt-1 (Serine/threonine-protein kinase akt-1): implicated via orthology, IEA based on AKT2 (Hsa)
- akt-2 (Serine/threonine-protein kinase akt-2): implicated via orthology, IEA based on AKT2 (Hsa)
- atf-4 (Transcription factor atf-4 homolog): implicated via orthology, IEA based on ATF4 (Hsa)
- cdk-12 (Cyclin-dependent kinase 12): implicated via orthology, IEA based on CDK13 (Hsa)
- ced-2 (Cell death abnormality protein 2;SH3 domain-containing protein): marker via orthology, IEA based on CRKL (Hsa)
- ced-3 (Cell death protein 3 subunit p17): marker via orthology, IEA based on Casp6 (Rno)
- ced-9 (Apoptosis regulator ced-9): implicated via orthology, IEA based on BCL2L1 (Hsa)
- chil-11 (GH18 domain-containing protein): marker via orthology, IEA based on CHI3L1 (Hsa)
- chil-13 (GH18 domain-containing protein): marker via orthology, IEA based on CHI3L1 (Hsa)
- chil-15 (GH18 domain-containing protein): marker via orthology, IEA based on CHI3L1 (Hsa)
- chil-17 (GH18 domain-containing protein): marker via orthology, IEA based on CHI3L1 (Hsa)
- chil-18 (GH18 domain-containing protein): marker via orthology, IEA based on CHI3L1 (Hsa)
- chil-2 (GH18 domain-containing protein): marker via orthology, IEA based on CHI3L1 (Hsa)
- chil-23 (GH18 domain-containing protein): marker via orthology, IEA based on CHI3L1 (Hsa)
- chil-24 (GH18 domain-containing protein): marker via orthology, IEA based on CHI3L1 (Hsa)
- chil-8 (GH18 domain-containing protein): marker via orthology, IEA based on CHI3L1 (Hsa)
- cht-1 (putative endochitinase): marker via orthology, IEA based on CHI3L1 (Hsa)
- daf-2 (Insulin-like receptor subunit beta;Protein kinase domain-containing protein;receptor protein-tyrosine kinase): marker via orthology, IEA based on Igf1r (Rno)
- dbl-1 (Protein dbl-1): marker via orthology, IEA based on BMP2 (Hsa), BMP4 (Hsa)
- efl-1 (E2F/DP family winged-helix DNA-binding domain-containing protein): implicated via orthology, IEA based on E2F5 (Hsa)
- efl-2 (Transcription factor efl-2): implicated via orthology, IEA based on E2F5 (Hsa)
- eif-3.H (Eukaryotic translation initiation factor 3 subunit H): implicated via orthology, IEA based on EIF3H (Hsa)
- F11E6.8 (Protein kinase domain-containing protein;Serine-threonine/tyrosine-protein kinase catalytic domain-containing protein): marker via orthology, IEA based on MET (Hsa)
- hda-1 (Histone deacetylase 1): marker via orthology, IEA based on HDAC2 (Hsa)
- hda-2 (Putative histone deacetylase 2): marker via orthology, IEA based on HDAC3 (Hsa)
- hda-3 (Histone deacetylase): marker via orthology, IEA based on HDAC2 (Hsa)
- jun-1 (BZIP domain-containing protein;Transcription factor jun-1): marker via orthology, IEA based on JUN (Hsa)
- mlt-11 (Papilin): marker via orthology, IEA based on SPINT1 (Hsa)
- ndk-1 (Nucleoside diphosphate kinase): marker via orthology, IEA based on NME1 (Hsa)
- piit-1 (BPTI/Kunitz inhibitor domain-containing protein): marker via orthology, IEA based on SPINT1 (Hsa)
- pkc-2 (Protein kinase C;Protein kinase C-like 2): implicated via orthology, IEA based on PRKCA (Hsa)
- plk-1 (Serine/threonine-protein kinase plk-1): marker via orthology, IEA based on PLK1 (Hsa)
- plk-2 (Serine/threonine-protein kinase plk-2): marker via orthology, IEA based on PLK1 (Hsa)
- plk-3 (Serine/threonine-protein kinase plk-3): marker via orthology, IEA based on PLK1 (Hsa)
- sars-1 (putative serine--tRNA ligase, cytoplasmic): marker via orthology, IEA based on SARS1 (Hsa)
- skpt-1 (F-box domain-containing protein): implicated via orthology, IEA based on SKP2 (Hsa)
- sta-1 (Signal transducer and activator of transcription 1): implicated via orthology, IEA based on STAT3 (Hsa), STAT6 (Hsa)
- T15B7.1 (Fibrinogen C-terminal domain-containing protein): marker via orthology, IEA based on ANGPT1 (Hsa)
- tag-290 (BPTI/Kunitz inhibitor domain-containing protein): marker via orthology, IEA based on SPINT1 (Hsa)
- zmp-6 (Peptidase metallopeptidase domain-containing protein): implicated via orthology, IEA based on Mmp7 (Rno)

Further genes annotated to more specific terms (80):
- age-1 (Phosphatidylinositol 3-kinase age-1)
- air-2 (Aurora/IPL1-related protein kinase 2)
- amph-1 (Amphiphysin)
- atm-1 (Serine/threonine-protein kinase ATM)
- C01G5.5 (NADP-dependent oxidoreductase domain-containing protein)
- C07D8.6 (NADP-dependent oxidoreductase domain-containing protein)
- C24A3.4 (Alpha-methylacyl-CoA racemase)
- C56G3.2 (NADP-dependent oxidoreductase domain-containing protein)
- cfz-2 (Frizzled-2)
- chd-1 (Chromodomain-helicase-DNA-binding protein 1)
- cki-1 (Cyclin-dependent kinase inhibitor 1)
- cki-2 (Cyclin-dependent kinase inhibitor domain-containing protein)
- cri-2 (Putative metalloproteinase inhibitor tag-225)
- cyb-1 (G2/mitotic-specific cyclin-B1)
- cyb-2.1 (G2/mitotic-specific cyclin-B)
- cyb-2.2 (Cyclin N-terminal domain-containing protein)
- cye-1 (G1/S-specific cyclin-E)
- cyp-29A4 (Cytochrome P450)
- egl-17 (uncharacterized protein)
- exc-15 (NADP-dependent oxidoreductase domain-containing protein)
- exo-3 (DNA-(apurinic or apyrimidinic site) endonuclease;exodeoxyribonuclease III)
- F53F1.2 (NADP-dependent oxidoreductase domain-containing protein)
- F56A4.4 (GST N-terminal domain-containing protein)
- F59F5.3 (Protein kinase domain-containing protein)
- gst-1 (Glutathione S-transferase P)
- gst-10 (Glutathione S-transferase P 10;glutathione transferase)
- gst-23 (Glutathione S-transferase)
- gst-25 (Glutathione S-transferase)
- gst-41 (glutathione transferase)
- him-10 (Kinetochore protein Nuf2 homolog)
- let-607 (CREB-H transcription factor homolog let-607)
- let-756 (Protein let-756)
- lin-17 (Frizzled-4)
- lin-45 (Raf homolog serine/threonine-protein kinase)
- lrp-2 (EGF-like domain-containing protein)
- mek-1 (Dual specificity mitogen-activated protein kinase kinase mek-1)
- mek-2 (Dual specificity mitogen-activated protein kinase kinase mek-2)
- mkk-4 (MAP kinase kinase mkk-4)
- mpk-1 (Mitogen-activated protein kinase mpk-1)
- nhr-116 (Nuclear receptor)
- nhr-129 (Nuclear Hormone Receptor family)
- nhr-136 (Nuclear hormone receptor family member nhr-136;Nuclear receptor domain-containing protein)
- nhr-141 (Nuclear Hormone Receptor family)
- nhr-147 (Nuclear Hormone Receptor family)
- nhr-148 (Nuclear Hormone Receptor family)
- nhr-149 (NR LBD domain-containing protein;Nuclear Hormone Receptor family)
- nhr-152 (Nuclear Hormone Receptor family)
- nhr-154 (Nuclear hormone receptor family member nhr-154)
- nhr-168 (Nuclear Hormone Receptor family)
- nhr-173 (Nuclear receptor)
- nhr-206 (Nuclear receptor)
- nhr-207 (Nuclear receptor)
- nhr-208 (Nuclear Hormone Receptor family)
- nhr-209 (Nuclear hormone receptor family member nhr-209)
- nhr-221 (Nuclear Hormone Receptor family)
- nhr-36 (Nuclear hormone receptor E75)
- nhr-60 (Nuclear hormone receptor family member nhr-60)
- nhr-93 (Nuclear Hormone Receptor family)
- pamn-1 (putative peptidylglycine alpha-hydroxylating monooxygenase)
- paqr-1 (Adiponectin receptor protein 1;Progestin and adipoQ receptor-like protein 1)
- paqr-2 (Adiponectin receptor protein)
- pat-4 (Integrin-linked protein kinase homolog pat-4)
- pgal-1 (putative peptidyl-alpha-hydroxyglycine alpha-amidating lyase pgal-1)
- phb-1 (Mitochondrial prohibitin complex protein 1)
- pop-1 (Protein pop-1)
- pvf-1 (Platelet-derived growth factor (PDGF) family profile domain-containing protein)
- sek-1 (Dual specificity mitogen-activated protein kinase kinase sek-1)
- sek-6 (mitogen-activated protein kinase kinase)
- sem-5 (Sex muscle abnormal protein 5)
- sma-4 (Dwarfin sma-4;MH2 domain-containing protein)
- tpa-1 (Protein kinase C-like 1)
- try-1 (Peptidase S1 domain-containing protein)
- tsp-6 (Tetraspanin)
- ttm-1 (Zinc transporter ttm-1)
- ver-1 (Protein ver-1)
- ver-3 (Tyrosine-protein kinase receptor ver-3)
- ver-4 (Tyrosine-protein kinase receptor ver-4)
- Y45G12C.3 (GST N-terminal domain-containing protein)
- ZC443.1 (NADP-dependent oxidoreductase domain-containing protein)
- ZK892.4 (CaiB/baiF CoA-transferase family protein ZK892.4)
